Organism: Rattus norvegicus
Source: Rat Genome Database disease ontology annotations
Evidence codes: ISO sequence orthology

Genes annotated directly (1):
- Fgf2 (fibroblast growth factor 2): ISO PMID:14517397

Disease: Kaposiform Hemangioendothelioma
Identifier: DOID:9001384
Synonyms: Congenital cutaneous multifocal kaposiform hemangioendothelioma; Kaposiform hemangio-endothelioma
Parent terms: is a Kaposi's sarcoma; is a Hemangioendothelioma; is a Kasabach-Merritt Syndrome
